# larval s-LNv neuron

Organism: Drosophila melanogaster
Source: FlyBase phenotype annotations (phenotypic class, or the anatomical structure affected)

Larval neuron of the period-expressing LNv cluster, with a small cell body. These neurons innervate the larval optic neuropil (Larderet et al., 2017) and are thought to develop into the adult s-LNv neurons (Kaneko et al., 1997). There are 5 cells present in each cluster, all except one of which express Pdf (FBgn0023178).

Genes whose perturbation gives this phenotype (1):
- Dscam1 (Down syndrome cell adhesion molecule 1): Dscam1<05518> PMID:39052321

Identifier: FBbt:00100177
Synonyms: larval clock LaN; larval LNv neuron
Parent terms: is a larval LN period neuron; is a visual system neuron
